Transcription factor: Mybl2 (Myb proto-oncogene like 2)
Species: Mus musculus
Database: DoRothEA
Confidence scale: A (highest, curated) to E (lowest, predicted from motifs or co-expression)

Confidence C, positive mode of regulation (27):
Anxa2, Arid1a, Bcar3, Cald1, Cdkn3, Ceacam15, Ceacam9, Cenpf, Chd2, Depdc1b, Dst, Fam169a, Igfbp1, Insig2, Lmnb1, Map4k4, Mat2a, Myb, Myc, Nav2, Slx4ip, Syne1, Synj2, Tnik, Top2a,
Yap1, Zfp608
